GO term: oxidoreductase activity, acting on diphenols and related substances as donors
Species: Homo sapiens
Database: Gene Ontology annotations
Description: Catalysis of an oxidation-reduction (redox) reaction in which a diphenol or related substance acts as a hydrogen or electron donor and reduces a hydrogen or electron acceptor.
Identifier: GO:0016679
Parent terms: is a oxidoreductase activity
Child terms with annotated genes: dihydronicotinamide riboside quinone reductase activity (1); quinol-cytochrome-c reductase activity (7); oxidoreductase activity, acting on diphenols and related substances as donors, oxygen as acceptor (1)
Aspect: molecular function
Evidence codes: IEA electronic annotation

Genes annotated directly (1):
- CYP1A1 (cytochrome P450 family 1 subfamily A member 1): enables, IEA

Further genes annotated to more specific terms (9):
- CYC1 (cytochrome c1)
- MT-CYB (mitochondrially encoded cytochrome b)
- NQO2 (N-ribosyldihydronicotinamide:quinone dehydrogenase 2)
- TYRP1 (tyrosinase related protein 1)
- UQCR10 (ubiquinol-cytochrome c reductase, complex III subunit X)
- UQCRC1 (ubiquinol-cytochrome c reductase core protein 1)
- UQCRFS1 (ubiquinol-cytochrome c reductase, Rieske iron-sulfur polypeptide 1)
- UQCRFS1P1 (ubiquinol-cytochrome c reductase, Rieske iron-sulfur polypeptide 1 pseudogene 1)
- UQCRH (ubiquinol-cytochrome c reductase hinge protein)
